# Kinome_1202

Organism: Homo sapiens
Source: DSigDB
Evidence: kinase inhibitor profiling, Roche panel

Targets (2):
- AXL (AXL receptor tyrosine kinase): Ki 12.5893 nM
- JAK2 (Janus kinase 2): Ki 3.98107 nM
